Organism: Homo sapiens
Source: ChIP-Atlas target genes
Method: ChIP-seq peaks within 1 kb of the transcription start site, averaged over public experiments; at most 1,000 genes are listed

Genes ranked by mean peak score (1000):
CARS2, CASC3, PALM3, DYNC2I1, NOC4L, DDX51, BAG6, NPAS4, SERTAD3, XKR7, IQSEC3, STX4, TEX19, CLTC, SIRT2, NFKBIB, POLN, HAUS3, WDTC1, ADPGK, M6PR, KLRG1, LRFN3, MCRS1, GTF2H3,
EIF2B1, DPP3, DLX4, SCML1, SRPRA, TMEM38A, SMIM7, PSMG3, CELSR3, RABGEF1, XKR6, STX16, NDUFS7, MYL12B, OGDH, NIPSNAP3A, LSM1, BAG4, NFKB2, GTF2IRD2B, IFNAR1, USP11, NUP155, TOR1AIP1, PALB2,
DCTN5, CHGB, PTK6, CFLAR, GTF2H2C_2, TSEN34, MBOAT7, TDG, SCARB1, LNPEP, ZCWPW1, MEPCE, GTF2H2C, STAT6, ATXN7L2, ADSS1, POLR2J3, GTF2H2, PPP6C, RHOF, MTRNR2L2, ZNF384, AJUBA, NUCKS1, TRIP12,
FBXO36, LRP6, CLPP, BCL2L1, ZFC3H1, THAP2, HTR5A, CPLX2, KMT2D, INO80, PDK2, KIF1B, RNF149, ZKSCAN2, GET1, ENO1, PIN4, DNAJC27, YWHAG, ZC3HC1, ZNF217, PSMD9, HPD, AKT1S1, WDR62,
THAP8, ZNF3, GNAS, ECE1, SHC1, CKS1B, ITFG2, USP54, CTNNB1, ING4, UBC, PPP1R11, C1orf174, RAB37, RPS21, MED23, BTN3A2, MFSD12, METTL25B, ISG20L2, TXN, SND1, DPF1, CACNB3, SKIDA1,
SLC24A1, INTS14, MLF2, L1CAM, ZNF594, PRPF4, CDC26, HOMER1, THG1L, ST3GAL2, DLGAP4, CSDE1, PGM2L1, VEZF1, CTDP1, PLAUR, FER, MTRNR2L8, FOXQ1, EPHA10, LTBP4, NOTCH2NLC, ISL2, HNRNPR, LPCAT3,
PSME3, CCNG2, HYOU1, STAT3, HIF1AN, ZSWIM9, LIG1, NUMA1, LRTOMT, ERBB3, SPOP, UBE2Q1, ZBTB45, HSD17B12, ZNF227, SCAPER, TAF3, RSF1, AAMDC, MYADM, GPR35, HNRNPA0, PRKCSH, ODAD3, ADNP,
SOD1, MAP3K10, ZNF644, HIC1, TMEM167B, NMT1, DCAKD, AGPAT1, SLC39A6, NUFIP2, PARP2, KMT2E, BICRA, LSR, HAUS5, SLC39A3, TAB1, GTPBP3, ANO8, SECISBP2, FCSK, SMCHD1, BROX, AIDA, CDC42EP4,
DYRK3, GLRA1, LOC390877, GTF2F1, ERF, PRODH2, PEAK1, HMG20A, NUF2, ASF1B, TNFRSF10B, PTOV1, KDM3A, SURF6, SCRT1, NKD1, NAGK, IL27RA, DCAF10, BRWD1, IRF2BP1, ZBTB7B, WHR1, DXO, SAMD1,
PGAP2, TSEN54, CASKIN2, APH1A, ZNF573, RBM42, RBM3, ZNF180, NOTCH2NLA, VIRMA, NOG, GDAP1L1, GFI1B, EGR1, CCND1, CASP2, NOTCH2, ZNF571, ZNF540, SHC2, KRI1, ASMTL, RBKS, BABAM2, ATXN2L,
CCAR2, MYO1D, BARHL1, HECA, PPP2R5B, ZNF529, BLOC1S2, RPL35, ARPC5L, PTMA, HMGB1, CNNM2, WASF2, USP9X, PNISR, USPL1, LTV1, CDC37, CYP4V2, MTF2, TRAPPC9, RCOR3, PPARGC1A, ZNF512B, RUFY2,
HNF1A, ERCC6L2, THAP3, HERPUD1, AP1G2, DDX59, RASA4B, MIS12, DERL2, SSBP2, RPS19, SRSF2, MFSD11, FOXJ3, GDAP1, MUS81, RAB11FIP5, SMIM8, MRPL58, PRDX1, SNAP25, USP32, ZNF382, SNRPC, RAB11B,
FZD2, ATP1B2, USP30, PCID2, CUL4A, ANKRD36, B9D1, RARA, PRM1, RIC8B, CAPNS1, TRDMT1, RFX1, KLC1, DDX3X, AGMAT, UBALD1, METTL1, EEF1AKMT3, RABGGTA, ADGRL1, ZNF524, FIZ1, ABCB10, ATG7,
TPRKB, CCDC97, MDC1, TXNDC5, COQ7, IGF2BP1, GABPB2, ZNF133, DPY19L4, RUNDC1, PTGES3L-AARSD1, PTGES3L, DNAJC6, ARHGEF10, METTL21A, HERC1, TPT1, NFATC3, MRPL39, THBS3, MTX1, AHSG, PAF1, CALM2, WASHC2C,
UROS, BCCIP, FBXO34, FBXW4, CADM4, SMAD3, GSTA4, RPL10A, ZSWIM4, ASGR2, TSHZ2, KIF14, GORAB, SLC7A6OS, PRMT7, IGFBP6, DHRS4, ARPP19, TSC1, SPRED1, PAK4, IREB2, APEH, HES1, CUTA,
MAPK7, TPRN, MBD6, USP48, PAFAH2, MAPK8IP2, SLC25A32, MYO3A, DCAF13, TOB2, MAVS, MISO1, PPP1R3C, NCAM1, RAB30, CYB5A, TOP3B, RBM15, ZFP30, WASHC2A, PTPRF, PLPP1, ZNF335, NUDT3, NEIL1,
METTL23, JMJD6, NFYC, PUSL1, ACAP3, NFE2L1, IKBIP, APAF1, ELAVL3, ACTR3, NSUN6, ERCC5, CNTROB, SSBP3, PEMT, ZFPL1, CDCA5, OBSL1, INHA, TSLIG3C, DHDDS, ZCWPW2, AZI2, ZNF700, ADK,
RPS15A, SFXN2, PUM1, NME1-NME2, NME1, ARL3, PKM, CCDC88A, ERAP1, PCGF1, KGD4, PLEKHG2, FAM177A1, ZFP64, PDE8A, HACL2, KLF16, DNAJC22, WDR74, FTCD, CCDC169-SOHLH2, CCDC169, ATP5F1E, VGF, RASA4,
ZSCAN25, WSB1, RNF14, ZNF780A, URB1, IST1, SNAPC5, ZNF292, TSGA10, KLHDC10, ETS2, C2orf15, BHLHE40, PSMC3, SLC25A42, LUC7L2, CRCP, RANBP3, CYP20A1, C1orf21, CUX1, MARCHF7, ELP5, CTDNEP1, RPS26,
PLAGL1, JAGN1, ZNF69, TCF12, METTL8, DCAF17, HSP90AB1, SLC35B2, VTA1, NMBR, EZR, CCDC38, AMDHD1, STMN3, ZSCAN12, MRPL41, EPM2A, HOXB9, DNAH14, HUS1, CRPPA, ETV4, BRD2, ANKRD36C, PIK3R3,
TCP1, MRPL18, FLOT1, ETF1, DNAJC14, CATSPERG, SMC1A, RIBC1, PDHB, MEGF10, PIK3C2A, PLEKHH3, RNF44, HMGA1, PMVK, TRIP6, SPAG9, ABCC6, SYNCRIP, NUDT18, CHMP7, DBP, LZTS3, COQ10A, ZNF629,
UCKL1, SNX3, MYCL, CYP51A1, MTRFR, HEXIM1, NOP14, GRK4, ANXA7, HES3, FAAP20, SLC30A1, GTF2IRD2, KMT2B, GINS3, ERO1B, POGZ, FBN2, PRR12, SPHK1, TMEM59, ORC2, PTPN4, MVK, ODAD2,
TEX22, CCDC91, PATZ1, SST, ZNF527, MRPL4, IGF2BP2, HOXA4, MRPL10, MEN1, LRRC46, KDM3B, GPR137, AXIN2, STK10, SMDT1, ZNRD2, SLC25A51, PPP1R3B, ZNF786, NOTCH2NLB, HDDC2, GNB2, ELF2, PTRHD1,
ING2, CENPO, UGP2, HEXB, ZNF790, ZNF345, PPP2R5A, VIM, HEXIM2, CD164, ANK1, CAVIN1, ZNF391, PTPRS, HDAC2, DCAF5, LSM2, SRD5A3, NAMPT, MIA3, TMEM242, RAD52, PRMT3, GATAD2B, SERF2,
SLC35A1, CLTA, HTRA2, STK11, LCLAT1, TNFRSF12A, TMEM115, KDM5A, CCDC77, THAP7, UNC80, TATDN3, SYVN1, NSL1, ZNFX1, STMN1, ZBTB12, NAF1, THAP10, LRRC49, BCOR, LARP1, SUV39H2, MOB4, BBC3,
VPS26C, PAXBP1, FZR1, EXD2, SVIL, SLC12A5, RBL1, SRCAP, LOC730183, APPBP2, TCAF1, RCOR1, GRIN3B, SIRT4, NEDD1, BASP1, DDIT4, TNFRSF10D, DNAJC11, ZBTB37, TSLIG3B, ZBTB18, RELT, PXT1, KCTD20,
CPPED1, CDADC1, ZBTB7C, GCAT, ZNF503, PRKAR1A, PABPN1, GTF3C4, DDX31, PPP2R3B, PGRMC1, SIRT5, NGFR, ACBD4, ZFP14, TECR, DNAJB1, ETV5, TMEM116, LASP1, ERP29, SLC11A2, PCGF5, OSBPL9, PPP2CA,
NOP16, HIGD2A, ESPL1, RBP5, CLSTN3, YARS1, TPTEP2-CSNK1E, S100PBP, IARS2, HECTD1, CDKN1B, PNPLA7, SLC7A6, DLAT, PAN2, ARHGEF18, USP15, GOSR1, ANP32E, RAB3C, DHCR24, ADNP2, GGN, ATP6V0C, SEC62,
PPP5C, RPAIN, RNPS1, NUP88, LHPP, HSBP1L1, C6orf89, BMP2K, B3GNT2, SMARCAL1, PPM1B, NCAPH, SLC35D1, CCDC59, ZNF165, YME1L1, CEP83, TRIQK, TOMM22, LEMD3, FANCI, SIN3A, NDUFB7, KEAP1, TPPP,
WTAP, TSPAN31, SOD2, PTPRN, PRRC2A, ANLN, NEURL2, MDM2, CTSA, AIG1, INKA1, UQCC2, CALR3, C19orf44, CIMIP5, EPB41L3, PRR3, GPATCH1, ALDH3A2, PAN3, ACLY, RUSC1, CIRBP, TRMT1, POU3F1,
TPP2, DZIP3, CIP2A, CIAO3, CHRM4, ZCCHC3, NCOA2, SYT17, AP1G1, NRTN, GDPD1, SMG7, ANKS1A, SLX1B, SLX1A, SCYL3, BOLA2B, BOLA2, ATP11B, ZNRF1, OARD1, NFYA, ZSCAN22, ZNF233, TICAM1,
KCND3, GCFC2, E2F6, CKS2, AGT, FNDC3A, RWDD2B, FAM117B, C3, POP7, NAXE, GBA1, BNIP1, APC, NARS1, CAD, WBP2, NTSR2, NBPF1, DDN, SLC25A37, ZNF518A, ASNS, SIX5, VAMP1,
SEC14L1, MLLT6, VPS35L, NUP54, NCOA3, SCRT2, HOXC5, GRB7, CCNI, ALDH16A1, SMG9, EIF5, ACADM, FAM117A, SPTAN1, MICAL1, ARPC1B, KPNA5, DPY19L2, AGBL3, TBCB, POLR2I, LHFPL5, RHOC, DNAJC18,
DDAH2, CHST12, RAI1, MPC1, HERC6, TIPIN, INTS2, CDIP1, PCK1, GPR108, FBXO17, ARID3A, ZBTB25, ZBTB1, IQGAP2, HEXA, UBB, GRN, DMKN, TRMT10A, MTTP, FBXO31, ADRM1, ACYP2, RNF38,
NUP62, IPMK, IL4I1, ATF5, TGIF1, C1GALT1C1, TSSC4, ATXN1, SET, SAMD4B, LRFN1, AK3, TAB2, DENND4A, ABCC10, UGGT1, TBC1D22A, FCHSD2, CHEK1, SPEF2, ITGB3BP, EFCAB7, SLC37A4, ATF4, WDR6,
SAR1B, LAMTOR4, SYNGR4, SOX8, NPPB, LMF1, VCF1, MTNAP1, PPM1K, PEX19, MRPS18C, LRFN2, HELQ, SYNJ1, RAB5B, POLR3D, NDUFV3, COPS7A, CHAC2, ZNF81, TMEM181, INSIG2, CFAP410, PNO1, PMEPA1,
DBNDD1, PNPO, TDRKH, RCOR2, CDKN2A, PRRT4, CLIC4, TTC3, PIGP, MLLT11, CDC73, CDC42SE1, DDX5, USP42, NRSN2, LTA4H, YTHDF2, NT5C, NAPA, DDX10, TSFM, FLT3LG, ELP1, ABITRAM, INPP5K,
GINS1, CAMTA2, PHF3, NDUFS3, KBTBD4, SMAD2, SMARCD2, HDAC4, TNIP1, ELK3, ARK2N, ZBTB7A, ANKRD52, PCCA, INKA2, PRKAB2, PAFAH1B2, JADE2, FAT4, CHD1L, UBE2D3, NFKBID, JOSD1, BTBD2, BOLA2-SMG1P6,
SRFBP1, SLC41A2, RAB11A, NEURL4, EDC3, SEPTIN9, PSMD12, HNRNPD, DCTN4, TOB1, PBLD, HNRNPH3, FBXL20, PSMB6, HAUS4, GAST, CHD8, C2orf42, PRC1, HGS, DSTYK, CDK6, ARL16, TMBIM4, PHACTR4,
FAM241B, CCNC, RBM7, C11orf71, AKAP10, MTR, MAP2K2, COQ8B, TMEM248, LCAT, KCTD15, HOXC9, C18orf21, ZNF585B, PLCD3, TPR, ODR4, CCDC92B, POLR3G, MBLAC2, HPCA, BICRAL, ZNF420, SEH1L, H4C15

Factor: ZBTB10 (zinc finger and BTB domain containing 10)
